Organism: Mus musculus
Source: Gene Ontology annotations
Aspect: biological process
Evidence codes: IBA biological aspect of ancestor; IDA direct assay; IEA electronic annotation; IGI genetic interaction; IMP mutant phenotype; ISO sequence orthology; ISS sequence or structural similarity; TAS traceable author statement

Genes annotated directly (20):
- Sptlc1 (serine palmitoyltransferase, long chain base subunit 1): acts upstream of or within, ISO (occurs in liver)
- Kdsr (3-ketodihydrosphingosine reductase): acts upstream of or within, IGI with SGD:S000000469 PMID:15328338 | involved in, IEA; ISS; IBA; ISO
- Cers5 (ceramide synthase 5): acts upstream of or within, IDA PMID:15823095
- Degs1l: involved in, IEA
- Acer1 (alkaline ceramidase 1): involved in, IEA; ISO
- Cers2 (ceramide synthase 2): acts upstream of or within, IDA PMID:15823095
- Cers4 (ceramide synthase 4): acts upstream of or within, IDA PMID:15823095
- B4galt6 (UDP-Gal:betaGlcNAc beta 1,4-galactosyltransferase, polypeptide 6): acts upstream of or within, TAS PMID:9593693
- Hacd2 (3-hydroxyacyl-CoA dehydratase 2): involved in, ISS; IBA; IEA; ISO
- Degs2: acts upstream of or within, IGI with SGD:S000002705 PMID:11937514 | involved in, IEA
- Cers1 (ceramide synthase 1): involved in, IEA; ISO
- Cerkl (ceramide kinase-like): acts upstream of or within, IMP PMID:23501591
- Sptlc2 (serine palmitoyltransferase, long chain base subunit 2): acts upstream of or within, ISO (occurs in liver) | involved in, IMP PMID:28698261; ISO
- Elovl1 (ELOVL fatty acid elongase 1): involved in, IMP PMID:20253178; IBA; IEA; ISO
- Degs1: involved in, IEA
- Cers3 (ceramide synthase 3): acts upstream of or within, IDA PMID:16753040
- Sptssb (serine palmitoyltransferase, small subunit B): acts upstream of or within, IMP PMID:26438849
- B3gnt5 (UDP-GlcNAc:betaGal beta-1,3-N-acetylglucosaminyltransferase 5): acts upstream of or within, TAS PMID:11384981 | involved in, IEA
- Cers6 (ceramide synthase 6): acts upstream of or within, IDA PMID:15823095
- Hacd1 (3-hydroxyacyl-CoA dehydratase 1): involved in, ISS; IBA; ISO

Genes annotated directly: involved in, IBA (8):
- Elovl2 (ELOVL fatty acid elongase 2)
- Elovl3 (ELOVL fatty acid elongase 3)
- Elovl4 (ELOVL fatty acid elongase 4)
- Elovl5 (ELOVL fatty acid elongase 5)
- Elovl6 (ELOVL fatty acid elongase 6)
- Elovl7 (ELOVL fatty acid elongase 7)
- Hacd3 (3-hydroxyacyl-CoA dehydratase 3)
- Hacd4 (3-hydroxyacyl-CoA dehydratase 4)

Further genes annotated to more specific terms (70):
- A3galt2 (alpha 1,3-galactosyltransferase 2)
- A4galt (alpha 1,4-galactosyltransferase)
- Abca2 (ATP-binding cassette, sub-family A member 2)
- Abca8a (ATP-binding cassette, sub-family A member 8a)
- Abca8b (ATP-binding cassette, sub-family A member 8b)
- Ace2 (angiotensin converting enzyme 2)
- Acer2 (alkaline ceramidase 2)
- Acer3 (alkaline ceramidase 3)
- Agk (acylglycerol kinase)
- Alox12b (arachidonate 12-lipoxygenase, 12R type)
- Aloxe3 (arachidonate lipoxygenase 3)
- Asah1 (N-acylsphingosine amidohydrolase 1)
- Asah2 (N-acylsphingosine amidohydrolase 2)
- B3galt1 (UDP-Gal:betaGlcNAc beta 1,3-galactosyltransferase, polypeptide 1)
- B3galt2 (UDP-Gal:betaGlcNAc beta 1,3-galactosyltransferase, polypeptide 2)
- B3galt4 (UDP-Gal:betaGlcNAc beta 1,3-galactosyltransferase, polypeptide 4)
- B4galnt1 (beta-1,4-N-acetyl-galactosaminyl transferase 1)
- B4galt3 (UDP-Gal:betaGlcNAc beta 1,4-galactosyltransferase, polypeptide 3)
- B4galt4 (UDP-Gal:betaGlcNAc beta 1,4-galactosyltransferase, polypeptide 4)
- B4galt5 (UDP-Gal:betaGlcNAc beta 1,4-galactosyltransferase, polypeptide 5)
- Casp1 (caspase 1)
- Casp7 (caspase 7)
- Cert1 (ceramide transporter 1)
- Cyp4f39 (cytochrome P450, family 4, subfamily f, polypeptide 39)
- Fa2h (fatty acid 2-hydroxylase)
- Fut4 (fucosyltransferase 4)
- Fut9 (fucosyltransferase 9)
- Gal3st1 (galactose-3-O-sulfotransferase 1)
- Gba1 (glucosylceramidase beta 1)
- Gm6993 (predicted gene 6993)
- Gsdmd (gasdermin D)
- Gzmb (granzyme B)
- Gzmc (granzyme C)
- Mecr (mitochondrial trans-2-enoyl-CoA reductase)
- Osbp (oxysterol binding protein)
- P2rx1 (purinergic receptor P2X, ligand-gated ion channel, 1)
- P2rx7 (purinergic receptor P2X, ligand-gated ion channel, 7)
- Pemt (phosphatidylethanolamine N-methyltransferase)
- Plekha8 (pleckstrin homology domain containing A8)
- Pnpla1 (patatin-like phospholipase domain containing 1)
- Prf1 (perforin 1 (pore forming protein))
- Samd8 (sterile alpha motif domain containing 8)
- Sgms1 (sphingomyelin synthase 1)
- Sgms2 (sphingomyelin synthase 2)
- Smpd1 (sphingomyelin phosphodiesterase 1, acid lysosomal)
- Smpd2 (sphingomyelin phosphodiesterase 2, neutral)
- Smpd4 (sphingomyelin phosphodiesterase 4)
- Smpd5 (sphingomyelin phosphodiesterase 5)
- Sphk1 (sphingosine kinase 1)
- Sphk2 (sphingosine kinase 2)
- Sptlc3 (serine palmitoyltransferase, long chain base subunit 3)
- Sptssa (serine palmitoyltransferase, small subunit A)
- St3gal1 (ST3 beta-galactoside alpha-2,3-sialyltransferase 1)
- St3gal2 (ST3 beta-galactoside alpha-2,3-sialyltransferase 2)
- St3gal3 (ST3 beta-galactoside alpha-2,3-sialyltransferase 3)
- St6galnac1 (ST6 (alpha-N-acetyl-neuraminyl-2,3-beta-galactosyl-1,3)-N-acetylgalactosaminide alpha-2,6-sialyltransferase 1)
- St6galnac3 (ST6 (alpha-N-acetyl-neuraminyl-2,3-beta-galactosyl-1,3)-N-acetylgalactosaminide alpha-2,6-sialyltransferase 3)
- St6galnac4 (ST6 (alpha-N-acetyl-neuraminyl-2,3-beta-galactosyl-1,3)-N-acetylgalactosaminide alpha-2,6-sialyltransferase 4)
- St6galnac5 (ST6 (alpha-N-acetyl-neuraminyl-2,3-beta-galactosyl-1,3)-N-acetylgalactosaminide alpha-2,6-sialyltransferase 5)
- St6galnac6 (ST6 (alpha-N-acetyl-neuraminyl-2,3-beta-galactosyl-1,3)-N-acetylgalactosaminide alpha-2,6-sialyltransferase 6)
- St8sia2 (ST8 alpha-N-acetyl-neuraminide alpha-2,8-sialyltransferase 2)
- St8sia3 (ST8 alpha-N-acetyl-neuraminide alpha-2,8-sialyltransferase 3)
- St8sia4 (ST8 alpha-N-acetyl-neuraminide alpha-2,8-sialyltransferase 4)
- St8sia5 (ST8 alpha-N-acetyl-neuraminide alpha-2,8-sialyltransferase 5)
- St8sia6 (ST8 alpha-N-acetyl-neuraminide alpha-2,8-sialyltransferase 6)
- Tlcd3b (TLC domain containing 3B)
- Tm9sf2 (transmembrane 9 superfamily member 2)
- Ugcg (UDP-glucose ceramide glucosyltransferase)
- Ugt8a (UDP galactosyltransferase 8A)
- Vapa (vesicle-associated membrane protein, associated protein A)

GO term: sphingolipid biosynthetic process
The chemical reactions and pathways resulting in the formation of sphingolipids, any of a class of lipids containing the long-chain amine diol sphingosine or a closely related base (a sphingoid).
Identifier: GO:0030148
Synonyms: sphingolipid anabolism; sphingolipid biosynthesis; sphingolipid formation; sphingolipid synthesis
Parent terms: is a sphingolipid metabolic process; is a lipid biosynthetic process
Child terms with annotated genes: sphinganine-1-phosphate biosynthetic process (1); sphingomyelin biosynthetic process (19); glycosphingolipid biosynthetic process (39); ceramide biosynthetic process (67); sphingoid biosynthetic process (16); ceramide phosphoethanolamine biosynthetic process (2)
